Organism: Gallus gallus
Source: Gene Ontology annotations
Aspect: biological process
Evidence codes: IBA biological aspect of ancestor; IEA electronic annotation; ISS sequence or structural similarity

Genes annotated directly (2):
- VIL1 (villin 1): involved in, IEA; ISS
- WASHC5 (WASH complex subunit 5): involved in, IBA

Further genes annotated to more specific terms (20):
- WASF3 (WASP family member 3)
- CARMIL1 (capping protein regulator and myosin 1 linker 1)
- ARFIP2 (ADP ribosylation factor interacting protein 2)
- GMFB (glia maturation factor beta)
- CORO1B (coronin 1B)
- PICK1 (protein interacting with PRKCA 1)
- WDR63 (WD repeat domain 63)
- CYFIP1 (cytoplasmic FMR1 interacting protein 1)
- FCHSD2 (FCH and double SH3 domains 2)
- SCIN (scinderin)
- WHAMM
- RLTPR (RGD motif, leucine rich repeats, tropomodulin domain and proline-rich containing)
- CTNNA2 (catenin alpha 2)
- GSN (gelsolin)
- WASF2 (WAS protein family member 2)
- ARFIP1 (ADP ribosylation factor interacting protein 1)
- HIP1R (huntingtin interacting protein 1 related)
- NCKAP1 (NCK associated protein 1)
- AP1AR (adaptor related protein complex 1 associated regulatory protein)
- WASF3L (WASP family member 3 like)

GO term: regulation of actin nucleation
Any process that modulates the frequency, rate or extent of actin nucleation, the initial step in the formation of an actin filament in which actin monomers combine to form a new filament.
Identifier: GO:0051125
Parent terms: is a regulation of actin filament organization
Regulates: regulates actin nucleation
Child terms with annotated genes: regulation of Arp2/3 complex-mediated actin nucleation (17); negative regulation of actin nucleation (5); positive regulation of actin nucleation (9)
